EIF4E
Homo sapiens, Harmonizome dataset MSigDB Cancer Gene Co-expression Modules

eukaryotic translation initiation factor 4E. The protein encoded by this gene is a component of the eukaryotic translation initiation factor 4F complex, which recognizes the 7-methylguanosine cap structure at the 5' end of cellular mRNAs. The encoded protein aids in translation initiation by recruiting ribosomes to the mRNA. Association of this protein with the 4F complex is the rate-limiting step in translation initiation. Three transcript variants encoding different isoforms have been found for this gene. [provided by RefSeq, Jan 2012] (NCBI Entrez Gene Database, 1977)

Link: http://www.broadinstitute.org/gsea/msigdb/cards/MORF_EIF4E
Set type: co-expressed gene
Association: gene-gene associations by co-expression of genes across collections of microarray samples
Measurement: gene expression by microarray or RNA-seq

Genes (84):
- SFSWAP (splicing factor SWAP)
- RUVBL1 (RuvB like AAA ATPase 1)
- NKRF (NFKB repressing factor)
- AIMP1 (aminoacyl tRNA synthetase complex interacting multifunctional protein 1)
- PTPN7 (protein tyrosine phosphatase non-receptor type 7)
- IMMT (inner membrane mitochondrial protein)
- GTF2A2 (general transcription factor IIA subunit 2)
- DIMT1 (DIM1 rRNA methyltransferase and ribosome maturation factor)
- RANBP2 (RAN binding protein 2)
- NUFIP1 (nuclear FMR1 interacting protein 1)
- ZPR1 (ZPR1 zinc finger)
- CCNF (cyclin F)
- TAF2 (TATA-box binding protein associated factor 2)
- HDAC2 (histone deacetylase 2)
- MFN2 (mitofusin 2)
- DNAJC7 (DnaJ heat shock protein family (Hsp40) member C7)
- ACTL6A (actin like 6A)
- PSMD3 (proteasome 26S subunit, non-ATPase 3)
- DDX18 (DEAD-box helicase 18)
- COQ2 (coenzyme Q2, polyprenyltransferase)
- AFG3L2 (AFG3 like matrix AAA peptidase subunit 2)
- HMGN4 (high mobility group nucleosomal binding domain 4)
- NDUFAF1 (NADH:ubiquinone oxidoreductase complex assembly factor 1)
- SUCLA2 (succinate-CoA ligase ADP-forming subunit beta)
- NUDT13 (nudix hydrolase 13)
- DDX46 (DEAD-box helicase 46)
- TPP2 (tripeptidyl peptidase 2)
- MMS19 (MMS19 cytosolic iron-sulfur assembly component)
- CDC7 (cell division cycle 7)
- THOC2 (THO complex subunit 2)
- METAP1 (methionyl aminopeptidase 1)
- TFAP4 (transcription factor AP-4)
- POLA1 (DNA polymerase alpha 1, catalytic subunit)
- VARS1 (valyl-tRNA synthetase 1)
- MZF1 (myeloid zinc finger 1)
- NXT2 (nuclear transport factor 2 like export factor 2)
- CLP1 (cleavage factor polyribonucleotide kinase subunit 1)
- XPO6 (exportin 6)
- INTS10 (integrator complex subunit 10)
- IDH3A (isocitrate dehydrogenase (NAD(+)) 3 catalytic subunit alpha)
- RAP1A (RAP1A, member of RAS oncogene family)
- LARS2 (leucyl-tRNA synthetase 2, mitochondrial)
- KATNA1 (katanin catalytic subunit A1)
- IFRD2 (interferon related developmental regulator 2)
- ANKRD17 (ankyrin repeat domain 17)
- ZMYM4 (zinc finger MYM-type containing 4)
- KDM3B (lysine demethylase 3B)
- USP14 (ubiquitin specific peptidase 14)
- TRIM27 (tripartite motif containing 27)
- ANP32E (acidic nuclear phosphoprotein 32 family member E)
- NUP93 (nucleoporin 93)
- CPSF4 (cleavage and polyadenylation specific factor 4)
- RFC1 (replication factor C subunit 1)
- GRB10 (growth factor receptor bound protein 10)
- GTF2H3 (general transcription factor IIH subunit 3)
- RTCA (RNA 3'-terminal phosphate cyclase)
- NUP188 (nucleoporin 188)
- PMS1 (PMS1 homolog 1, mismatch repair system component)
- EIF5B (eukaryotic translation initiation factor 5B)
- CEBPZ (CCAAT enhancer binding protein zeta)
- DLAT (dihydrolipoamide S-acetyltransferase)
- CTR9 (CTR9 component of Paf1/RNA polymerase II complex)
- EIF4E (eukaryotic translation initiation factor 4E)
- BMS1 (BMS1 ribosome biogenesis factor)
- ABCF1 (ATP binding cassette subfamily F member 1)
- TTI1 (TELO2 interacting protein 1)
- CSTF3 (cleavage stimulation factor subunit 3)
- NUP62 (nucleoporin 62)
- CCT4 (chaperonin containing TCP1 subunit 4)
- NELFA (negative elongation factor complex member A)
- MARS1 (methionyl-tRNA synthetase 1)
- SGTA (small glutamine rich tetratricopeptide repeat co-chaperone alpha)
- GLMN (glomulin)
- SEC63 (SEC63 protein translocation regulator)
- EXTL2 (exostosin like glycosyltransferase 2)
- LANCL1 (LanC like glutathione S-transferase 1)
- NFRKB (nuclear factor related to kappaB binding protein)
- PEX3 (peroxisomal biogenesis factor 3)
- HNRNPL (heterogeneous nuclear ribonucleoprotein L)
- GNL2 (G protein nucleolar 2)
- BAHD1 (bromo adjacent homology domain containing 1)
- CDK11A (cyclin dependent kinase 11A)
- CLPX (caseinolytic mitochondrial matrix peptidase chaperone subunit X)
- DDX39A (DExD-box helicase 39A)
